Organism: Drosophila melanogaster
Source: Alliance of Genome Resources curated wild-type expression

Genes expressed here (4):
- drl (derailed): (embryonic stage 15, immunohistochemistry) PMID:8787750; (embryonic stage 16, immunohistochemistry) PMID:8787750; 6 more
- Con (Connectin): (embryonic stage, immunohistochemistry) PMID:1505024; (embryonic stage, RNA in situ) PMID:1505024
- htl (heartless): (embryonic stage 13, RNA in situ) PMID:8330538
- ap (apterous): (embryonic stage, in situ reporter) PMID:1524829

Structure: muscle cell of abdominal 7 lateral transverse muscle 1
Any muscle cell (FBbt:00005074) that is part of some abdominal 7 lateral transverse muscle 1 (FBbt:00058747).
Identifier: FBbt:00000946
Synonyms: A7 LT1 cell
Parent terms: is a muscle cell of A1-7 lateral transverse muscle 1; is a abdominal 7 lateral transverse muscle cell; part of abdominal 7 lateral transverse muscle 1
